# PERIPHERAL BLOOD LYMPHOCYTE

Organism: Homo sapiens
Source: Enrichr library TISSUES Curated 2025
Set type: genes or proteins expressed in a tissue or cell type
Resource: https://tissues.jensenlab.org/Search

Genes (28):
CD82 CFLAR CXCR4 FASN FASTK HMGN2 HSP90AA1 ICOSLG IL13 IRAK3 KIR3DL1 KIR3DL2 KTN1 LCK LOC102723996 MKKS NFATC1 NR1D2 NRTN POU2AF1 PROC SIPA1 SLC7A5 STAMBP STAMBPL1
TNFRSF10D TSPAN7 UBE2D2
